Organism: Homo sapiens
Source: Harmonizome dataset CTD Gene-Chemical Interactions
Set type: chemical
Association: gene-chemical associations by manual literature curation
Measurement: association by literature curation

Genes (8):
COL1A1, IL1B, IL6, FGF2, NFKBIA, RELA, TNF, VEGFA

Gene list: hydroxyethyl methacrylate
Link: http://ctdbase.org/detail.go?type=chem&acc=C005044
